Organism: Mus musculus
Source: Mouse Genome Informatics, Mammalian Phenotype annotations of single-gene genotypes

Genes whose perturbation gives this phenotype (1):
- Tmem225 (transmembrane protein 225): Tmem225<em1Jliu>/Tmem225<em1Jliu> PMID:38246484

Further genes annotated to more specific terms (167):
1500009L16Rik, 4933402N03Rik, 6430548M08Rik, Abcd3, Akr1b1, Ankrd60, App, Aqp3, Arhgap18, Arpc1b, Art5, Atp6v1h, Atxn7l2, Bace2, Baz1b, Bcar3, BCH001, BCH005, BCH012, Borcs6, Bscl2, Btbd2, C1galt1, C1qc, Ca4,
Cachd1, Casp4, Casr, Cav1, Cdc73, Chct1, Clcn5, Cldn16, Cldn2, Cldn4, Cldnd2, Clec2d, Col4a5, Cpe, Cpn1, Cxcr2, Cyp24a1, Dlx3, Dnah5, Dnajc30, Dnase1l2, Dsg1c, Duox2, Duoxa2, Edem1,
Eftud2, Eif2ak2, Entr1, Erap1, Fads6, Fam184b, Fam234b, Fbxo42, Fgf23, Foxj3, Galnt3, Gcgr, Gcm2, Gimap6, Gm2a, Gna11, Gng12, Gpd1, Gprc6a, Grhl3, Gys2, Hectd1, Hnf4a, Hspa4l, Itch,
Itga8, Jak1, Kcnh6, Kctd1, Kdm4c, Keg1, Kl, Kptn, Lepr, Lonrf2, Lonrf3, Lrba, Lrrc28, Lrrc3, Lrrc41, Men1, Mhdabap003, Mhdabch10, Mhdabch6, Mhdabch8, Mhdabch9, Mhdasca1, Mmut, Mpzl3, Mrap2,
Mxd4, Ndfip2, Ndufs1, Nfatc2ip, Ninj2, Nipsnap3b, Nrsn2, Paqr5, Paqr6, Pdgfd, Pdpn, Pgap4, Pgpep1, Pierce2, Plxnc1, Pmpca, Pof1b, Prelp, Prrg2, Ptdss1, Pth1r, Rab9b, Rnf144b, Rnf214, Rxfp2,
Sae1, Samd9l, Satb2, Scube3, Sepsecs, Slc12a1, Slc25a4, Slc26a1, Slc28a1, Slc34a1, Slc34a2, Slc34a3, Slc4a1, Slc4a4, Slitrk4, SMA010, Smc6, Sptlc3, Sun3, Syt17, Tbc1d12, Tbc1d30, Tcf21, Tmem203, Tmem218,
Tmem237, Tmem68, Tmprss6, Trpv5, Ttc39a, Txnip, Ube2i, Ugt2b38, Umod, Vdr, Wdr37, Xdh, Zdhhc20, Zfp106, Zfp445, Zfp61, Zmym4

Phenotype: increased calcium level
increase in the concentration of calcium in the body or bodily fluids
Identifier: MP:0014537
Synonyms: elevated calcium level
Parent terms: is a increased mineral level; is a abnormal calcium level
Child terms with annotated genes: increased circulating calcium level (155); increased urine calcium level (21)
